Organism: Homo sapiens
Source: DGIdb

Targets (4):
- HTR2A (5-hydroxytryptamine receptor 2A): inhibitor; GuideToPharmacology
- DRD2 (dopamine receptor D2): inhibitor; GuideToPharmacology
- HTR7 (5-hydroxytryptamine receptor 7): inhibitor; GuideToPharmacology
- ADRA2C (adrenoceptor alpha 2C): inhibitor; GuideToPharmacology

Compound: EGIS-11150
